# narrow eye opening

Organism: Mus musculus
Source: Mouse Genome Informatics, Mammalian Phenotype annotations of single-gene genotypes

less than the normal distance from one eyelid to the other without fusion of the eyelid margins

Genes whose perturbation gives this phenotype (50):
- Alkal2 (ALK and LTK ligand 2): Alkal2<em1(IMPC)J>/Alkal2<em1(IMPC)J>
- Atp11a (ATPase, class VI, type 11A): Atp11a<tm1a(KOMP)Wtsi>/Atp11a<tm1a(KOMP)Wtsi>
- Barx2 (BarH-like homeobox 2): Barx2<tm1b(EUCOMM)Hmgu>/Barx2<tm1b(EUCOMM)Hmgu>
- Cdo1 (cysteine dioxygenase 1, cytosolic): Cdo1<tm1.1Mhst>/Cdo1<tm1.1Mhst> PMID:21693692
- Chd7 (chromodomain helicase DNA binding protein 7): Chd7<Looper>/Chd7<+> PMID:24840056
- Chrna3 (cholinergic receptor, nicotinic, alpha polypeptide 3): Chrna3<tm1Bay>/Chrna3<tm1Bay> PMID:10318955
- Clec16a (C-type lectin domain family 16, member A): Clec16a<curt>/Clec16a<curt>
- Ctnnb1 (catenin beta 1): Ctnnb1<tm1(Nfkbia)Rsu>/Ctnnb1<+> PMID:11585809
- Ctsa (cathepsin A): Ctsa<tm2b(EUCOMM)Hmgu>/Ctsa<tm2b(EUCOMM)Hmgu>
- Cyb561 (cytochrome b-561): Cyb561<tm1b(EUCOMM)Wtsi>/Cyb561<tm1b(EUCOMM)Wtsi>
- Dlk1 (delta like non-canonical Notch ligand 1): Dlk1<tm1Hsul>/Dlk1<tm1Hsul> PMID:12101250
- Dmac2l (distal membrane arm assembly component 2 like): Dmac2l<tm1b(EUCOMM)Hmgu>/Dmac2l<tm1b(EUCOMM)Hmgu>
- Dsc2 (desmocollin 2): Dsc2<tm1e(KOMP)Wtsi>/Dsc2<tm1e(KOMP)Wtsi>
- E330023G01Rik (RIKEN cDNA E330023G01 gene): E330023G01Rik<Tn(pb-Act-RFP)1.1Zhu>/E330023G01Rik<Tn(pb-Act-RFP)1.1Zhu> PMID:24565867
- Eda (ectodysplasin-A): Eda<Ta-6J>/Y PMID:15972955; Eda<Ta>/Y PMID:13103353; Eda<Ta>/Eda<Ta> PMID:13103353; 9 more
- Edaradd (EDAR associated via death domain): Edaradd<cr>/Edaradd<cr> PMID:24539712
- Fbxo11 (F-box protein 11): Fbxo11<tm2b(EUCOMM)Wtsi>/Fbxo11<+>
- Fgf10 (fibroblast growth factor 10): Fgf10<Mhdaaey17>/Fgf10<+> PMID:19407009; Fgf10<tm1b(EUCOMM)Wtsi>/Fgf10<+>
- Foxp3 (forkhead box P3): Foxp3<sf>/Y PMID:2320565
- Fras1 (Fraser extracellular matrix complex subunit 1): Fras1<bfb>/Fras1<bfb> PMID:24143185
- Frmd6 (FERM domain containing 6): Frmd6<em1(IMPC)H>/Frmd6<em1(IMPC)H>
- Gas1 (growth arrest specific 1): Gas1<tm1Fan>/Gas1<tm1Fan> PMID:11456441
- Grm1 (glutamate receptor, metabotropic 1): Grm1<crv4>/Grm1<crv4> PMID:16964410
- Idua (iduronidase, alpha-L): Idua<em1(IMPC)Hmgu>/Idua<em1(IMPC)Hmgu>
- Ikzf2 (IKAROS family zinc finger 2): Ikzf2<tm1Kast>/Ikzf2<tm1Kast> PMID:19620299
- Inhbb (inhibin beta-B): Inhbb<tm1b(EUCOMM)Hmgu>/Inhbb<tm1b(EUCOMM)Hmgu>
- Irx5 (Iroquois homeobox 5): Irx5<tm1Hui>/Irx5<tm1Hui> PMID:16182275
- Kntc1 (kinetochore associated 1): Kntc1<tm1b(EUCOMM)Hmgu>/Kntc1<tm1b(EUCOMM)Hmgu>
- Msx2 (msh homeobox 2): Msx2<tm1Rilm>/Msx2<tm1Rilm> PMID:22503753
- Neurod2 (neurogenic differentiation 2): Neurod2<em1(IMPC)Hmgu>/Neurod2<+>; Neurod2<em1(IMPC)Hmgu>/Neurod2<em1(IMPC)Hmgu>
- Plekha5 (pleckstrin homology domain containing A5): Plekha5<em1(IMPC)Tcp>/Plekha5<em1(IMPC)Tcp>
- Prmt3 (protein arginine N-methyltransferase 3): Prmt3<tm1a(EUCOMM)Wtsi>/Prmt3<tm1a(EUCOMM)Wtsi> PMID:24652767
- Ptpn2 (protein tyrosine phosphatase, non-receptor type 2): Ptpn2<tm1Mtr>/Ptpn2<tm1Mtr> PMID:9271584
- Rab3gap2 (RAB3 GTPase activating protein subunit 2): Rab3gap2<tm1b(KOMP)Wtsi>/Rab3gap2<tm1b(KOMP)Wtsi>
- Rara (retinoic acid receptor, alpha): Rara<tm1Ipc>/Rara<tm1Ipc> PMID:9240560
- Rarb (retinoic acid receptor, beta): Rarb<tm1Mma>/Rarb<+> PMID:9240560; Rarb<tm1Mma>/Rarb<tm1Mma> PMID:9240560; Rarb<em1(IMPC)Kmpc>/Rarb<em1(IMPC)Kmpc>
- Rarg (retinoic acid receptor, gamma): Rarg<tm1Ipc>/Rarg<+> PMID:9240560; Rarg<tm1Ipc>/Rarg<tm1Ipc> PMID:9240560
- Rfxap (regulatory factor X-associated protein): Rfxap<em1(IMPC)J>/Rfxap<em1(IMPC)J>
- Rnf168 (ring finger protein 168): Rnf168<em1(IMPC)H>/Rnf168<em1(IMPC)H>
- Scd1 (stearoyl-Coenzyme A desaturase 1): Scd1<tm1Ntam>/Scd1<tm1Ntam> PMID:11533264
- Sirt1 (sirtuin 1): Sirt1<tm1b(EUCOMM)Wtsi>/Sirt1<tm1b(EUCOMM)Wtsi>
- Sirt6 (sirtuin 6): Sirt6<tm2.1Cxd>/Sirt6<tm2.1Cxd> PMID:20847051; Sirt6<tm2.2Cxd>/Sirt6<tm2.2Cxd> PMID:20847051
- Slc20a2 (solute carrier family 20, member 2): Slc20a2<tm1a(EUCOMM)Wtsi>/Slc20a2<tm1a(EUCOMM)Wtsi>
- Smoc1 (SPARC related modular calcium binding 1): Smoc1<tm1b(EUCOMM)Wtsi>/Smoc1<tm1b(EUCOMM)Wtsi>
- Soat1 (sterol O-acyltransferase 1): Soat1<tm1Ishi>/Soat1<tm1Ishi> PMID:10777503
- Spns2 (SPNS lysolipid transporter 2, sphingosine-1-phosphate): Spns2<tm1b(KOMP)Wtsi>/Spns2<tm1b(KOMP)Wtsi>; Spns2<tm1a(KOMP)Wtsi>/Spns2<tm1a(KOMP)Wtsi> PMID:24652767
- Thbs1 (thrombospondin 1): Thbs1<tm1Hyn>/Thbs1<tm1Hyn> PMID:19700744
- Ubac1 (ubiquitin associated domain containing 1): Ubac1<em1(IMPC)J>/Ubac1<em1(IMPC)J>
- Ubl7 (ubiquitin-like 7 (bone marrow stromal cell-derived)): Ubl7<em1(IMPC)Tcp>/Ubl7<em1(IMPC)Tcp>
- Zbtb5 (zinc finger and BTB domain containing 5): Zbtb5<tm2b(EUCOMM)Hmgu>/Zbtb5<tm2b(EUCOMM)Hmgu>

Identifier: MP:0005287
Synonyms: blepharostenosis; closer eyelid folds; closer roots of eyelids; narrow palpebral fissure; reduced palpebral fissure size; slit eyes
Parent terms: is a abnormal eyelid aperture
